# rocky mountain spotted fever

Organism: Homo sapiens
Source: Harmonizome dataset DISEASES Text-mining Gene-Disease Association Evidence Scores
Set type: disease
Association: gene-disease associations from automated text-mining of biomedical literature
Measurement: association by text-mining

A spotted fever that has_material_basis_in Rickettsia rickettsii, which is transmitted_by ticks (Dermacentor variabilis and Dermacentor andersoni). The infection has_symptom fever, has_symptom headache, has_symptom abdominal pain, and has_symptom maculopapular rash progressing into papular or petechial rash. (Human Disease Ontology, DOID_0050052)

Genes (47):
- AFF2 (ALF transcription elongation factor 2)
- NFKBIA (NFKB inhibitor alpha)
- KLKB1 (kallikrein B1)
- NFKBIB (NFKB inhibitor beta)
- SCAI (suppressor of cancer cell invasion)
- CLDN11 (claudin 11)
- F3 (coagulation factor III, tissue factor)
- HMOX1 (heme oxygenase 1)
- CXCL9 (C-X-C motif chemokine ligand 9)
- CXCR3 (C-X-C motif chemokine receptor 3)
- PFN4 (profilin family member 4)
- LPO (lactoperoxidase)
- IKBKB (inhibitor of nuclear factor kappa B kinase subunit beta)
- SERPINA4 (serpin family A member 4)
- VASP (vasodilator stimulated phosphoprotein)
- ATR (ATR checkpoint kinase)
- HSPD1 (heat shock protein family D (Hsp60) member 1)
- G6PD (glucose-6-phosphate dehydrogenase)
- PFN1 (profilin 1)
- PFN2 (profilin 2)
- TES (testin LIM domain protein)
- F7 (coagulation factor VII)
- PIK3C2A (phosphatidylinositol-4-phosphate 3-kinase catalytic subunit type 2 alpha)
- CCL2 (C-C motif chemokine ligand 2)
- PLG (plasminogen)
- CXCL10 (C-X-C motif chemokine ligand 10)
- PXN (paxillin)
- AVP (arginine vasopressin)
- VCL (vinculin)
- TSPO (translocator protein)
- MMP12 (matrix metallopeptidase 12)
- CS (citrate synthase)
- DIABLO (diablo IAP-binding mitochondrial protein)
- PLAT (plasminogen activator, tissue type)
- PAH (phenylalanine hydroxylase)
- EZR (ezrin)
- KNG1 (kininogen 1)
- F12 (coagulation factor XII)
- REL (REL proto-oncogene, NF-kB subunit)
- LYZ (lysozyme)
- CXCL8 (C-X-C motif chemokine ligand 8)
- CD68 (CD68 molecule)
- TPM1 (tropomyosin 1)
- CD4 (CD4 molecule)
- DNAH8 (dynein axonemal heavy chain 8)
- RARA (retinoic acid receptor alpha)
- F8 (coagulation factor VIII)
